Transcription factor: DLX2 (distal-less homeobox 2)
Species: Homo sapiens
Database: ChEA3 tissue library, hematopoietic
Content: genes co-expressed with the factor in samples of this tissue

Co-expressed genes (300):
BUD31P2, ZNF230, TBC1D3B, RPSAP52, RP11-364P2.2, JOSD2, AC009500.2, AC006486.9, DSEL, KCNA6, AC002543.2, FOXQ1, RP11-302F12.2, RP11-700P18.1, FHL3, AIF1L, NARS2, CCDC42, RP11-493L12.6, RBM11, RP11-316K19.3, XPOTP1, CHRM3, COL6A2, DNER,
CHPF, CTC-303L1.1, IGFBP4, ZNF440, AGRN, DPYSL3, CCL3P1, CEP170, GRPEL2, MMP2, IFI6, PRADC1, TMEM158, DLX1, ERMP1, RP11-5P22.1, HAS1, NOL11, HEPH, MMP14, COL13A1, ZNF581, SINHCAFP2, CTSL, ATOH8,
YJU2, LOXL1, HMGA1P1, AC092638.1, FRMPD2, CEP170B, ANGPTL2, RCN3, DVL1, FBXO36P1, RP11-805F19.4, PCDHGA2, MAGEC2, PNMA1, RP11-585F1.6, STC2, TBC1D3H, COL6A1, CTC-360G5.8, PLIN4, STX1A, ITGA3, SERINC2, SIX5, RP11-621H8.1,
ZBTB45P2, ARHGEF25, VEGFA, SRPX, TUBB3, ST13P10, BLOC1S2, CBARP, TERT, GFPT1, SPHK1, EIF2S2P2, SPEG, SECTM1, GLIS2, TGM2, FKBP10, RP11-416L21.1, MXRA8, PRRX2, RP11-49C9.2, RP11-281J9.1, GAS6, ENG, GJD3,
RP11-157J24.1, SEMA3F, CTXN1, P3H3, KRABD3, EMILIN1, AC079807.1, TGFBI, PCBP4, PCNX4, RP11-5A19.5, LCE1E, RP11-90H3.1, NFXL1, PLXNA1, FIBCD1, G6PD, NIBAN2, TEX13B, GAPDHP27, COL6A3, AC234582.2, ADAMTS15, CNOT12, METTL23,
SNPH, FLNC, RSAD1, PLA2G1B, FAM20C, HTRA1, SHC1, PCOLCE, FZD8, FHOD3, GLIS1, RP11-795F19.5, CRAT, CCDC85B, GPR39, KLC2, ARHGAP39, SH3PXD2B, ZP3RP, RP11-295K3.1, AP1S1, LY6E, WNT5A, CTB-60B18.15, SLC4A2,
PCDHGA4, LAMA4, HRCT1, NT5C1B, CDC42EP1, OLFML2B, IL6STP1, AC138517.4, MTSS2, SOX9, RP13-77O11.8, SSX15P, RP11-100G15.7, TMEM54, UNC5CL, LAMC1, TMUB1, LONP1, RP4-545C24.5, VPS37D, RPS3AP50, DGCR2, IQCJ-SCHIP1, RP11-20O24.4, MRC2,
WLS, CCNO, HMGA1, MCAM, COL16A1, SSC5D, ADAMTS5, LAMB1, NQO1, PEDS1-UBE2V1, QSOX1, RPL37P23, IRX2-DT, B3GNT9, CPSF3, VARS1, ITPKA, NKX6-2, MYADML2, ST13P6, SDF4, SAP130, KAZALD1, DCBLD2, BASP1,
OPLAH, CTB-147C22.3, RP11-760D2.10, PDLIM4, RPL9P30, CA12, NACC1, LCE1B, GLI2, GALNT5, CTD-2014B16.2, SCAF1, LRP1, GRHL3, PLEKHN1, MTND4LP5, CD151, DKK3, SOHLH1, RP5-836E8.1, ACTN4, NT5C3AP1, NHERF2, LCE1F, PABIR3,
FOXC2, SP3P, MAGEA9B, AC006026.12, SIX2, SLC39A7, TMEM198, AMH, RP11-130L8.3, SNED1, ABLIM3, GAGE2E, VASN, SERPINH1P1, MAFG, PCGF2, TMEM98, HOMEZ, RP11-834C11.12, GDF15, NFE2L1, GBGT1, PRR7, PLOD1, ARL9,
CLMP, COLGALT2, HAPLN2, POR, FZD2, IQSEC2, NOTUM, GPC1, SLC26A10P, PAPPA, CFAP100, GPD1, EPHA2, SH3BP4, FN1, ZMYM5, RTL8C, UBE2S, RP11-55K22.2, CAVIN3, REEP6, PYCR1, PKP3, YDJC, ITGA5,
IRS1, TNFRSF12A, RP11-458F8.3, TPM2, AP1AR, CHAC1, KISS1R, CDH24, CIMAP1D, PC, HDDC2, ZFAND4, ITGB5, COL7A1, SFRP1, AKT1S1, TSPAN4, FDXR, MRPL15, SCARF2, ECI1, GIPC1, FOXL2, OR10J6P, GABRR3
